Organism: Homo sapiens
Source: Human Protein Atlas

Genes (102):
CYP2D6, CUBN, SULT1A3, APOA1, HSD11B2, PRKAA1, DISP3, DHRS11, CYB5R3, DHCR7, CYP51A1, HSD17B10, HDLBP, APOB, UGT2B15, UGT2B17, VLDLR, CYP11B2, CYP2C9, SCAP, MBTPS1, ABCA1, CYP39A1, LDLRAP1, SLC22A24,
NFE2L1, NPC2, CETP, LIPE, CYP46A1, CYB5R1, SREBF1, FDX1, GBA1, CYP2C8, HMGCR, RDH5, FDFT1, FDPS, APOL1, NPC1L1, HSD17B14, CHST10, CYB5R2, EBP, HSD3B1, HSD17B6, MVD, NSDHL, CYP7B1,
HMGCS2, SOAT2, LCAT, AKR1D1, SULT1A2, UGT2B7, FDXR, ARV1, HSD11B1, MVK, SULT1A4, DHRS9, CH25H, AKR1C2, PRKAA2, CYP3A5, SOAT1, CYP7A1, PCSK9, TM7SF2, INSIG2, RDH16, LBR, LDLR, IDI1,
CYP27A1, SULT2B1, NPC1, DHCR24, CYP3A4, CYP1A2, SC5D, MSMO1, ERLIN2, CYP11A1, SULT4A1, APOBR, CYP1B1, ERLIN1, PMVK, APOE, MBTPS2, SULT2A1, INSIG1, SULT1A1, LIMA1, SREBF2, ERG28, GBA2, HMGCS1,
APOF, IDI2

Gene class: Steroid metabolism
